# triglyceride catabolic process

Organism: Mus musculus
Source: Gene Ontology annotations
Aspect: biological process
Evidence codes: IBA biological aspect of ancestor; IDA direct assay; IEA electronic annotation; IGI genetic interaction; IMP mutant phenotype; ISO sequence orthology; ISS sequence or structural similarity

The chemical reactions and pathways resulting in the breakdown of a triglyceride, any triester of glycerol.

Genes annotated directly (15):
- Apoa5 (apolipoprotein A-V): involved in, IEA; ISO
- Apob (apolipoprotein B): acts upstream of or within, IMP (occurs in hepatocyte; occurs in liver) PMID:16455790 | involved in, ISO; IEA
- Apoc3 (apolipoprotein C-III): acts upstream of or within, IMP PMID:11590213 | involved in, IBA; ISO
- Cps1 (carbamoyl-phosphate synthetase 1): involved in, IEA; ISO
- Ddhd2 (DDHD domain containing 2): acts upstream of or within, IMP (occurs in brain) PMID:25267624 | involved in, IMP (part of lipid droplet organization; occurs in CNS neuron (sensu Vertebrata); occurs in brain) PMID:25267624
- Fabp4 (fatty acid binding protein 4, adipocyte): involved in, IDA PMID:16188906; IDA PMID:38216738
- Gpihbp1 (GPI-anchored HDL-binding protein 1): involved in, ISO
- Lipc (lipase C, hepatic type): involved in, IBA; IEA; ISO
- Lipe (lipase E, hormone sensitive type): acts upstream of or within, IMP PMID:11717312; IDA PMID:16804080; IMP PMID:17074755 | involved in, IDA PMID:16679289; IGI with Pnpla2 PMID:17074755; IDA PMID:23066022; IBA; 2 more
- Lpl (lipoprotein lipase): involved in, IDA PMID:15178420; IBA; IEA; ISO
- Mgll (monoglyceride lipase): involved in, IMP PMID:21454566; IEA
- Plb1 (phospholipase B1): involved in, ISO; IEA
- Pnliprp2 (pancreatic lipase-related protein 2): involved in, ISS; IBA; IEA; ISO
- Pnpla2 (patatin-like phospholipase domain containing 2): acts upstream of or within, IMP PMID:17074755 | involved in, IMP PMID:16675698; IDA PMID:16679289; IDA PMID:23066022; IBA; 2 more
- Pnpla3 (patatin-like phospholipase domain containing 3): involved in, IDA (has input triolein) PMID:22560221; IEA; ISS; IBA; 1 more

Genes annotated directly: involved in, IBA (5):
Lipg, Pnlip, Pnliprp1, Pnpla1, Pnpla5

Identifier: GO:0019433
Synonyms: triacylglycerol catabolic process; triacylglycerol catabolism; triglyceride breakdown; triglyceride catabolism; triglyceride degradation
Parent terms: is a triglyceride metabolic process; is a acylglycerol catabolic process
